# Hypoplasia of the lesser trochanter

Organism: Homo sapiens
Source: Human Phenotype Ontology gene annotations

Underdevelopment of the lesser trochanter.

Genes with this phenotype in their diseases (1):
- TBX4 (T-box transcription factor 4): coxopodopatellar syndrome (OMIM:147891)

Identifier: HP:0008801
Synonyms: Lesser trochanter hypoplasia
Parent terms: is a Abnormal femoral neck/head morphology
